NR4A2 (nuclear receptor subfamily 4 group A member 2)
Homo sapiens, ChEA3 tissue library, colon

Content: genes co-expressed with the factor in samples of this tissue

Co-expressed genes (300):
GPR183, ZNF331, NR4A3, EGR2, CD83, CCL3L1, FCER1A, CLEC4F, OR52J1P, CH17-8C20.5, PRDM1, C17orf107, PSMD8P1, RP11-254B13.4, RP11-34E5.4, KLF3P1, RPL32P1, KDM6B, AC010733.5, TTYH2, ASTL, PHACTR1, SCN4B, QRSL1P3, MRPL37P1,
NONOP2, MPEG1, CD80, NFKB1, ZFP36, OR2T7, FCGR2C, SERPINB9, CCL3L3, FLT3, CIITA, RP13-228J13.8, HLA-DPB1, IL1B, KCTD9P1, RP11-925D8.3, PLAUR, ADGRE4P, NANOGP4, RP11-470B22.1, HLA-DOA, SFMBT2, HLA-DMA, CXCR4, KRTAP4-2,
HLA-DRB4, MTRNR2L11, CD1E, MTCYBP23, RP11-404O13.4, TNFAIP3, RP11-12A2.1, MTCYBP3, MTND5P32, CCL22, HLA-DQB1, LIPN, HLA-DPA1, ZNF415P1, FAM180B, RASGEF1B, C5orf58, OR5B21, CYSLTR2, NLRP3, HLA-DRA, RP11-638I2.10, PDLIM1P4, MTCO1P1, CAP2P1,
PTGS2, HLA-DRB9, IGHEP2, ADA2, USP17L6P, CNGA4, SSX5, EIF4EP1, C10orf71, NUCLEOLINP2, IL18BP, CCL3, ETV3, RPS26P21, CD1C, CCL4L2, RP11-404F10.6, BHLHE40, LDLRAD4, LY9, RP11-1109M24.13, RP11-460E7.8, NFKBIA, GPR132, CCRL2,
RPS23P8, OR2B11, CCR5, MTCO3P31, CD1B, PHACTR2P1, PRR30, RPS16P5, OR10J2P, DUSP2, RP11-10L12.2, PRMT9, MTND1P5, TAF9BP1, OR5M5P, MS4A14, HLA-DQB2, DOCK10, U82671.8, GCNT1P3, LRRC18, DNAJC19P5, CRLF2, MTATP6P17, HLA-DPA2,
ZEB2, CSF1R, GPX6, YBX1P8, HLA-DRB8, CYP2A7P1, ATP8B4, PFKFB3, FOSL2, FPR3, KLHL6, EIF4E1B, RP11-571F15.2, TET2, NAP1L4P1, RGS1, TMEM273, OR7E100P, RP11-674I16.1, OLR1, RP11-444K7.8, ARL4C, DISC1, CYRIA, SLED1,
MTATP6P14, CD207, RAPGEF1, RP11-153M7.1, CYP11A1, RPS2P44, E2F4P1, MAGEC3, RP11-575G13.2, OR4A14P, CLEC10A, ERVW-2, USP36, ST18, GRK3, OTUD1, CREM, IL20, REL, SDR42E1P5, AC009299.4, GPRIN3, CD86, CD101, USP17L9P,
MTCO1P4, MTCO3P23, MARK2P8, ZNF366, SDS, AHR, RP11-95M15.2, ETV6, HIVEP1, FGD2, CACNA2D3, HIVEP3, NFKBID, IL9RP2, MTND4P14, RP13-128O4.3, ICAM1, RP11-507K12.1, RCBTB2P1, SNAI1, CYP2F1, TRBVB, SLAMF7, ICOSLG, SH2B3,
SLAMF8, ELMO1, TTLL9, OR7E136P, RCVRN, KRT82, AOAH, PPP1R15B, C10orf53, RPL5P21, IL10RA, TRAF1, MTND5P2, NFKBIZ, AC073135.4, MEPE, MYCL, TIFAB, WDFY4, RP11-147B8.4, OR7E83P, OR2T2, GS1-600G8.4, GAPDHP47, CCL4,
TTC21A, AC005255.6, CHMP1B, EMILIN2, OCLM, HLA-DMB, OR2T34, MTND4P22, HNRNPA3P13, RP11-989E6.11, ADAM28, ZMIZ1, RP11-144G6.13, EPGN, CTB-83J4.3, OXCT2, GPR84, RP11-848G14.5, KCTD9P3, OR2AT4, RP11-277I20.3, MTCO2P31, MTRNR2L3, AL137860.1, RP1-319M7.2,
MTCO3P35, C9orf72, MS4A4E, PPP1R15A, OR9Q2, MTND1P24, MTND5P3, TNRC18P1, OR10D3, DCDC1, RP11-398A8.1, OR5B2, PLSCR2, MUC15, MTCYBP13, DUSP10, TEX13B, PLA2G7, RP11-456P18.2, DSE, IL36B, FCGR2B, PTPRE, IL10, ZNF267,
GABRP, NEK4P1, CD72, RP11-18B3.3, GLA, RP13-228J13.6, PDE4A, PNRC1, RP11-191A15.4, RP11-12A20.7, SGK1, MFRP, NFATC2, ZSWIM6, MMP19, HTR1DP1, RP11-170L3.4, SDCBPP1, APBB3, TASL, OR7E94P, RP11-153M7.3, MTCO2P23, OR51F2, OR8B2
